Organism: Rattus norvegicus
Source: Gene Ontology annotations
Aspect: molecular function
Evidence codes: IBA biological aspect of ancestor; IDA direct assay; IEA electronic annotation; ISO sequence orthology

Genes annotated directly (1):
- Idua (alpha-L-iduronidase): enables, IDA PMID:6138357; IDA PMID:8702598; IEA; IBA; 1 more

GO term: L-iduronidase activity
Catalysis of the hydrolysis of alpha-L-iduronosidic linkages in dermatan sulfate. Can also hydrolyze alpha-L-iduronosidic linkages in heparan sulfate.
Identifier: GO:0003940
Parent terms: is a hydrolase activity, hydrolyzing O-glycosyl compounds
